Fanconi anemia complementation group S
Xenopus tropicalis, Alliance of Genome Resources disease annotations

A Fanconi anemia characterized by developmental delay apparent from infancy, short stature, microcephaly, and coarse dysmorphic features that has material basis in compound heterozygous or homozygous mutation in the BRCA1 gene on chromosome 17q21.

Identifier: DOID:0060979
Synonyms: FANCS
Parent terms: is a autosomal recessive disease; is a Fanconi anemia
Evidence codes: IEA electronic annotation

Associated genes (1):
- brca1 (breast cancer 1): implicated via orthology, IEA based on BRCA1 (Hsa)
